positive regulation of hepatic stellate cell activation
Homo sapiens, Gene Ontology annotations

Any process that activates or increases the frequency, rate or extent of hepatic stellate cell activation.

Identifier: GO:2000491
Parent terms: is a positive regulation of cell activation; is a regulation of hepatic stellate cell activation
Regulates: positively regulates hepatic stellate cell activation
Aspect: biological process
Evidence codes: IEA electronic annotation; IMP mutant phenotype

Genes annotated directly (1):
- RPS6KA1 (ribosomal protein S6 kinase A1): involved in, IMP PMID:10679322

Genes annotated directly: involved in, IEA (4):
- ACTA2 (actin alpha 2, smooth muscle)
- DDR2 (discoidin domain receptor tyrosine kinase 2)
- LEP (leptin)
- MYB (MYB proto-oncogene, transcription factor)
